Set: PMC2556095__F6
Species: Homo sapiens
Database: Harmonizome dataset PFOCR Pathway Figure Associations 2023
Description: In the canonical TGFB signalling pathway, ligands signal through type I and II transmembrane protein kinase receptors (Pathway Figure Optical Character Recognition, )
Study: PMC2556095
Link: https://pfocr.wikipathways.org/figures/PMC2556095__F6.html
Set type: pathway

Genes (8):
TGFB1 SMAD2 SMAD4 TF IRF6 SMAD7 OVOL1 SMAD3
